Organism: Homo sapiens
Source: Enrichr library PFOCR Pathways 2023
Set type: genes read from a pathway figure of a published paper
Resource: https://pfocr.wikipathways.org/

Genes (20):
- PCNA (proliferating cell nuclear antigen)
- REC8 (REC8 meiotic cohesin complex component)
- PGR (progesterone receptor)
- LAT (linker for activation of T cells)
- SMAD4 (SMAD family member 4)
- STAG3 (STAG3 cohesin complex component)
- RAD21 (RAD21 cohesin complex component)
- CDK7 (cyclin dependent kinase 7)
- BAD (BCL2 associated agonist of cell death)
- SMC3 (structural maintenance of chromosomes 3)
- DBF4 (DBF4-CDC7 kinase regulatory subunit)
- ORC3 (origin recognition complex subunit 3)
- CDC20 (cell division cycle 20)
- BUB3 (BUB3 mitotic checkpoint protein)
- INS2
- CDK6 (cyclin dependent kinase 6)
- INS (insulin)
- IGF1 (insulin like growth factor 1)
- MDM2 (MDM2 proto-oncogene)
- CDK4 (cyclin dependent kinase 4)

Set: PMC4506078 F4
Study: PMC4506078
